Alzheimer's disease 2
Mus musculus, Alliance of Genome Resources disease annotations

An Alzheimer's disease that is characterized by an association of the apolipoprotein E E4 allele.

Identifier: DOID:0110035
Synonyms: AD2; Alzheimer's Disease Type 2; Alzheimer Disease 2; Alzheimer Disease 2, Late-Onset; Alzheimer Disease Associated With Apoe4; Alzheimer disease associated with APOE E4
Parent terms: is a autosomal dominant disease; is a Alzheimer's disease
Evidence codes: IEA electronic annotation

Associated genes (1):
- Apoe (apolipoprotein E): implicated via orthology, IEA based on APOE (Hsa)
